Organism: Homo sapiens
Source: MSigDB 2026.2.Hs, Human Phenotype Ontology

Members (11):
BTK CD79A DCLRE1C FNIP1 IGLL1 RAG1 RAG2 SLC39A7 SPI1 TNFRSF9 TOP2B

Gene set: HP_ABSENT_CIRCULATING_B_CELLS
Absent circulating B cells. Absence of detectable circulating B cells, commonly characterized as CD19+ or CD20+ lymphocytes, in the blood. Usually, less than 20 cells per microlitre is considered to be an absence. [https://orcid.org/0000-0002-0736-9199, PMID:32569607]
Exact source: HP:0030252
